# Ncor2 (nuclear receptor co-repressor 2)

Organism: Mus musculus
Source: ChIP-Atlas target genes
Method: ChIP-seq peaks within 1 kb of the transcription start site, averaged over public experiments; at most 1,000 genes are listed

Genes ranked by mean peak score (1000):
Riok2 Taf6 Cnpy4 Rpl32 Prepl Camkmt Rnf187 Ostc Wasf1 Cdc40 Cdca7 Phf5a Aco2 Sspn Arid5b Dot1l Axin2 Zfp57 Eapp Rdm1 Skil Map9 Cltc Asmt Dcaf1
Rbpj Coq10b Nacc2 Poldip3 Ankrd40 Wrnip1 Kmt5c Wapl Nme1 Mrpl44 Hjurp A730008H23Rik Chn1 Gtf3c6 Hlcs Kmt2a Kbtbd7 Ece2 Mstn Ndufs7 Upk3a Tex14 Oasl1 Polg Dpf2
Ap1g1 Kctd5 Cpsf1 Zfp719 Tpt1 Odc1 Get4 Eprs1 Dtnb Esco1 Rev1 Socs2 Ccny Dcaf10 Pole3 4933430I17Rik Usp32 Zfp668 Eif3d Trib1 Dynlt2a2 Dynlt2a3 Mapk6 Nrep H4c3
Nuf2 Alyref2 Tnrc18 Gadd45g Rptor Ikzf5 Acadsb Amdhd2 Gpn3 Fam216a Dffb Cep104 H4c14 Bms1 Mtf2 Homer1 Mtmr14 Picalm Mideas Jund Polr2a Rbks Babam2 Arhgef7 Tcte3
Pacsin2 Ddx5 Id1 Chordc1 Cep95 Hnrnpl Dclk1 Taco1 H4c18 Fra10ac1 Gmfb Rcan1 Ermardl1 Kcnip4 Ccdc88a Rhobtb1 Pigo Mob4 Leng8 Rps29 Rab33b Rbm39 Ddost Btbd17 Slc39a7
Rxrb Dhx16 Uspl1 Spty2d1 Scrib Ermardl2 Chrac1 Chmp6 Calm3 Foxp2 Gpatch8 Ccdc107 Rnf185 Mrpl34 Abhd8 Ilf3 Dpy19l4 Cox5a Pmepa1 Mtg1 Dcp1a Slc4a8 Nr4a1 Aff4 Tmem41b
Txnip Aebp2 Slc39a13 Zfat Ube2j2 Mrpl30 Mitd1 Atp2b1 H4c8 Btbd8 Yipf2 Timm29 Ccdc57 Utp3 Rpl22 Birc5 Stx16 Adnp Rnf138 Ppip5k2 Gin1 Ddx50 Nr1d2 Hspe1 Hspd1
Klf10 Dnajc16 Snrpc Med18 Tmco6 Fitm2 Clptm1l Txnl4b Dhx38 Pold3 Srsf9 Ermard Sde2 Gnb2 Cmss1 Hexim2 Ptma Tomm40 Unk Uchl5 Ro60 Nat10 Pierce2 Ccpg1 Naa35
Zfp433 Gm32687 Ubald1 Tmem65 Rheb Ube2q1 Cdpf1 Ddi2 Ddx41 Nvl Fasn Rps12 Tnfaip3 Sh3glb1 Atrnl1 Maz Eif4a1 Tent4a Mrpl39 Gspt1 Cdk11b Mlec Map3k2 Usp2 Tmem101
Tob2 Opa1 Mrpl21 Ighmbp2 Mex3b Dgat1 Htra2 Isy1 Arih2 Tmed2 Ehd1 Smim14 Diaph1 Dpp9 Proser1 Nhlrc3 Cfl2 Zswim6 Aaas Tomt Lamtor1 Herpud2 Neurod2 Pemt Cenpu
Mtcl3 N4bp2l2 Tssk6 Ndufa13 Prpf40a Arl6ip6 Pex3 Adat2 Repin1 Atp6v0d1 Med23 H3f3b Nop14 Grk4 Ptcd2 Mrps27 Invs Erp44 Tmem250 Ulk2 Poglut3 Trap1 Oga Grcc10 Slc44a1
Ntrk2 Zfp740 Pabpc1 Hsp90aa1 Arf4 Nsun6 Arsg Snx17 Eif2b4 Nicol1 Susd6 Ccar1 Zfand5 Nat9 Denr Arl5b Nsg2 Vapa Smad7 Ppp1r15b Crebl2 Smg7 Cfap20 Tspan9 Tinf2
Mtmr4 Polr3b Bcl6 Il6ra Fosl2 Atf6 Pnrc1 Csnk1g2 Etnk1 Timm13 Gtf2a1 Med6 Sugp2 Armc6 Psap Nup62 Il4i1b Atf5 Rpl3 Opa3 Pa2g4 B4galt7 9430015G10Rik Klhdc4 H3c15
H3c14 Atp5mc2 Aasdh Ankmy1 Prcc Bbs2 Gucd1 Snrpd3 Ubqln1 Get1 Hmgn2 Zfp646 Anks3 Dnaaf8 Uck1 Klf4 Srsf7 Zfp24 Kmt2c Mturn Ppan Cox20 Fam131a Sgf29 Ttc8
Ndufa5 Asb15 Slc16a6 Bbs5 Ubn2 Psmd3 Ppp6c Brpf1 Prr12 Rara Stx4a Drg2 Usp30 Dus1l Gclm Ist1 Pcyt1a Polk Cert1 Vamp4 Ubr4 Ypel3 Kifc1 Lsg1 Ddx20
Trmt112 Prdx5 Cnot6 Ado Zfp623 Ube2n Ubxn1 Trappc9 Zfp148 Slc8a1 Ctu1 Lta4h Trappc8 Clptm1 Zfyve16 Hmgcr Rgl2 Psmg1 Pdss1 Wdr36 Agbl5 Dusp6 Tmem167b Kdm5a Urgcp
Srp19 Lrpprc Knop1 Iqck Hspa4 Man2c1 Hspa8 Slc1a4 Ctnnb1 Etfrf1 Dnai7 Dnajb12 Wbp4 Elf1 Ufl1 Slc33a1 Hibadh Gtf2b H2ac18 Zbtb40 Rmc1 Rnf7 D5Ertd579e Gstz1 Optc
Cep120 Tctn1 Pogz Ssbp1 H2ac19 Rsbn1 Klf11 Fbxw7 Rps6ka5 Maco1 Acaa1a H4f16 Rbm5 Gtf2e2 Arih1 Snx14 Nagk Ap5s1 Tspan4 Fam168a Faap100 Wdfy1 Pomt2 Mon2 Khdrbs1
Ttc14 Sgip1 Ctcf Cluh Cyb5r4 Nup54 Vps29 Rad9b Ndufaf5 Esf1 Fchsd2 Kat6a Gorasp2 Sf3a3 Alkbh3 Nudcd3 Akirin1 Rusc2 Utp14b Acsl3 Mmaa Mettl25 Ccdc59 Lmnb2 Kbtbd3
Aasdhppt Gas7 Akt2 Mtrex Dhx29 D3Ertd751e Sptan1 Xpot Nap1l1 Nudt15 Eif4e2 Nup58 Lig4 Abhd13 Wdr77 Pum1 Atp5pb Dnaja1 Mapkapk5 Nsun3 Mrpl12 Ppm1l Ssbp2 Btrc Tssc4
Trir Tbl1xr1 Rnf149 Klhl20 Rad54l2 Yif1b Zmpste24 Zfp142 Bcs1l Trp53inp2 Tes Trmt2a Ranbp1 Trp63 Tcf4 Ppm1a Vps26c Usp8 Bod1l Srrm2 Mrps18c Helq Esyt2 Dnajc10 Pdzd2
Klhl18 Kif9 Zcwpw2 Azi2 Crem Zfand3 Adprs Csnk1a1 Srr Smg6 Nfat5 Mlip Cherp Map2k7 Ptp4a1 Fyco1 Abi2 Birc6 Dusp1 Ciao2b Srd5a3 Sfr1 Nsfl1c Ppp4r3b Spred1
Krr1 Ndufs4 Arf6 Spen Mat2a Ltbr Tecpr2 Cinp Rsrc2 Kntc1 Fbxo10 Rel Tpp2 Ranbp2 Prmt7 Tob1 Septin11 Ythdc1 Rfc4 Akap10 Tmem198 Chpf Zhx3 Cdkn2aip Virma
Rbfox2 Nufip2 Ep400 Chmp4b Kmt2e Rpl29 Ptcd1 Cpsf4 Slc39a1 Timp2 Rap2a Trp53rkb Atxn7l2 Slf2 Dhrs13 Setdb1 Cnot10 Acsf3 Tagln2 Ifrd1 Trip4 Casc3 Slc25a51 Prelid3a Mettl9
Baz1b Ccni 2010109A12Rik Kdm3a Cfap298 C2cd5 Slbp Hinfp Birc2 Unc50 U2surp Coa5 Tmem242 Smarcd1 Myd88 Slc35h1 Neurl4 2810408A11Rik Snx27 Pafah2 E2f4 Slc25a32 Dcaf13 Ap1s1 Colgalt1
Mtmr10 Mageb3 Ctdspl2 Chmp7 Tti2 Klhl24 Msra Wdr25 Wars1 Faf1 Cdca4 Aftph Slc35a1 Slc25a39 S100a3 Tmem222 Nab1 Dcaf11 Rpl23 Anapc5 Dmap1 Napg Cldn12 Akap6 Egr1
Ttc32 Zfp335 Pim3 Pou2f1 Ppp6r1 Slc35g1 Pbld2 Hnrnph3 Yars1 S100pbp Mmachc Ccdc163 Rbl2 Fem1c Dguok Eif3j2 Eif3j1 Tfap4 Calm2 Jmjd1c Sec24a Mcl1 Rbbp6 Terf2 Ilrun
Ints4 Zbtb18 Zfp768 Syncrip Stag1 Zfp119a Gmeb2 Zfp959 Cdk20 Btg1 Osbpl8 Ncln Npcd Cbx6 Cnpy3 Spag9 Cfp Ppme1 Polg2 C2cd3 Arrb2 Pcid2 Cul4a Tfg Srxn1
Xrra1 Spcs2 Npas4 Rnf115 Polr3c Lamp1 Matr3 Klhdc2 Ubash3b Sass6 Gpr88 Tatdn3 Rrp15 Nsl1 Dohh Myl6b Knl1 Capn10 Gbp7 Tgfbrap1 AI597479 Tnpo3 Eif4a3 Mtmr9 Rhot1
Tbc1d7 Rer1 Morn1 Ankrd11 Dhx8 Ubc Pou6f1 Lpp H3c6 Plekhm3 Med9 Rab6a Scaf11 Ube2d2a Tmco1 Map1lc3a Pus10 Bdh1 Cgref1 Cenps Bnip3l Hps5 Gtf2h1 C9orf72 Mef2a
Add1 Sacm1l Tef Tmtc3 Fubp3 Cep290 Fgd4 Nudt5 Cdc123 Fbxo15 Atf4 Rbm17 Tbc1d13 Elmo2 Parp2 Klhdc10 Rpl24 Fam219a Dnai1 Msmo1 Rps20 Arfgap2 Lekr1 Mthfr Clcn6
Snx12 Crip2 Herpud1 Rhbdd3 Ewsr1 Ddx55 Lonrf2 Erc1 Smg8 Ube2d3 Thrap3 Zfp654 Rsad1 Mrpl45 Cggbp1 Seh1l Bzw1 Asb7 Fam162a Mix23 Mapk4 Vps51 Rnf139 Poc5 Stk32c
Pgm2l1 Oxnad1 Dph3 Iqsec3 Ddx18 Ttll5 Erg28 AW549877 Xpc Lsm3 Capn15 Elp5 Ctdnep1 Cct8 Tnfaip1 Ift20 Zc3h15 Tufm Nwd1 Lrrc27 Hmgn1 Rpl37 Ccnt1 Wdfy2 Tmem116
Rasa1 Tbck Man1b1 Aimp1 Actn4 Zbtb45 Coq5 Nol8 Cenpp Bud13 BC049762 Gar1 Tmx4 Prmt5 Lrif1 Rwdd1 Ccdc9 Rev3l Ddx42 Ccdc47 Ctdp1 Mphosph9 Mtrfr Mrps11 Mrpl46
Sec31a Pcif1 Btbd19 Prkag2 Rimbp3 Polr1has Polr1h Dapk3 Eif4b Cdiptos Cdipt Vps33a Rabgef1 Exoc5 Ap5m1 Nelfa Atrn P2ry6 Eif4g1 Tbcd Ndufs1 Eef1b2 Dennd2a Foxj3 Eif1ad
Banf1 Cdk12 Setx Nr1d1 Fam227b Dtwd1 Zfp212 Ublcp1 Frg2f1 Fem1b Inpp5k H4c11 Tpr Odr4 Egln2 Fbxl3 Trpm7 Trp53 Rffl Luc7l Mapk14 Nectin3 Clk4 Iqch Dyrk1a
Aagab Nsun4 Mettl25b Kmt2d Isg20l2 Uba5 Fndc9 Acad11 Ccdc126 Ddx56 Tchp Plekhb1 Rhoq Prkag1 Nbn Usp49 Nup153 Ccng2 Cdk13 Coa8 Bag5 Pcbp1 Tle1 B3galnt2 Aurkaip1
Noct Kiz Otud7b Abhd10 Thumpd3 H3f3a Actr3 Top3b Fus Usp48 Rmnd5a Phc2 Ppil3 Nif3l1 Timm22 Uap1 Nedd4 Qrich1 Ap3s2 Atp6v1h Ehmt1 Parp6 Tor1aip2 Tor1aip1 Erp29
Kdm2a Cyp51 Max Sik2 Zswim7 Ttc19 Rufy2 Rbm25 Cops8 Trim9 Per3 Pigc Dstyk 4930558K02Rik Josd2 Fibp Cpeb2 Epc1 Rbm4b Dynll2 Creb5 5730455P16Rik Uba6 Vars1 Dynll1
D17H6S56E-5 Cdt1 Snx5 Mgme1 Smad6 Atosa Dph5 P2rx4 Srrm1 Ralbp1 Chchd5 Ascc3 Dynlt1b Kpna3 Jak2 Tet2 Tgfbr1 Rps7 Dixdc1 Tsc1 Timm21 Commd1 Fblim1 Arid5a Mrpl1
